# EEG with parietal epileptiform discharges

Organism: Homo sapiens
Source: Human Phenotype Ontology gene annotations

Focal epileptiform EEG discharges recorded in the parietal region.

Genes with this phenotype in their diseases (1):
- TRIM8 (tripartite motif containing 8): focal segmental glomerulosclerosis and neurodevelopmental syndrome (OMIM:619428, 1/1)

Further genes annotated to more specific terms (6):
ADGRG1 MCCC1 PI4KA SRPX2 TBC1D24 TFE3

Identifier: HP:0033719
Parent terms: is a EEG with focal epileptiform discharges
Child terms with annotated genes: EEG with parietal sharp waves (1); EEG with parietal focal spike waves (2); EEG with parietal focal spikes (4)
